SCN2B (Homo sapiens): relations recorded in curated interaction databases

SCN2B interacts with ATG10 (BioGRID) [PMID 33961781]; ATM (BioGRID) [PMID 26186194]; ATP11C (BioGRID) [PMID 26186194]; ATR (IntAct/BioGRID) [PMID 26186194, 28514442, 33961781]; BZW2 (BioGRID) [PMID 26186194, 33961781]; C4A (IntAct/BioGRID) [PMID 26186194, 28514442, 33961781]; CAND2 (IntAct/BioGRID) [PMID 26186194, 28514442, 33961781]; CDS1 (IntAct/BioGRID) [PMID 26186194, 28514442, 33961781]; CFTR (IntAct) [PMID 35156780]; CIP2A (IntAct/BioGRID) [PMID 26186194, 28514442, 33961781]; CNOT1 (BioGRID) [PMID 26186194]; COG1 (IntAct/BioGRID) [PMID 26186194, 28514442, 33961781]; COG2 (IntAct/BioGRID) [PMID 26186194, 28514442, 33961781]; COG3 (IntAct/BioGRID) [PMID 26186194, 28514442, 33961781]; COG4 (BioGRID) [PMID 26186194, 33961781]; COG6 (IntAct/BioGRID) [PMID 26186194, 28514442]; COMMD2 (IntAct/BioGRID) [PMID 26186194, 28514442, 33961781]; COQ5 (BioGRID) [PMID 26186194]; DDX20 (BioGRID) [PMID 26186194]; DIAPH3 (IntAct/BioGRID) [PMID 26186194, 28514442, 33961781]; DNM1 (IntAct/BioGRID) [PMID 26186194, 28514442, 33961781]; DNM2 (IntAct/BioGRID) [PMID 26186194, 28514442, 33961781]; DNM3 (IntAct/BioGRID) [PMID 26186194, 28514442, 33961781]; EIF2B3 (BioGRID) [PMID 26186194]; EIF2B4 (BioGRID) [PMID 26186194].
SCN2B interacts with EXOC1 (BioGRID) [PMID 26186194]; EXOC2 (BioGRID) [PMID 26186194, 33961781]; EXOC5 (IntAct/BioGRID) [PMID 26186194, 28514442, 33961781]; EXOC6 (IntAct/BioGRID) [PMID 26186194, 28514442]; EXOC6B (IntAct/BioGRID) [PMID 26186194, 28514442]; EXOC7 (IntAct/BioGRID) [PMID 26186194, 28514442, 33961781]; EXOC8 (BioGRID) [PMID 26186194, 33961781]; FAM114A2 (IntAct/BioGRID) [PMID 26186194, 28514442, 33961781]; FAM118B (IntAct/BioGRID) [PMID 26186194, 28514442, 33961781]; FASTKD1 (IntAct/BioGRID) [PMID 26186194, 28514442, 33961781]; FOCAD (IntAct/BioGRID) [PMID 26186194, 28514442, 33961781]; GCN1 (BioGRID) [PMID 26186194]; GPN3 (IntAct/BioGRID) [PMID 26186194, 28514442, 33961781]; GSDME (IntAct/BioGRID) [PMID 26186194, 28514442, 33961781]; HEATR1 (BioGRID) [PMID 26186194]; HEATR3 (IntAct/BioGRID) [PMID 26186194, 28514442, 33961781]; HIP1R (IntAct/BioGRID) [PMID 26186194, 28514442, 33961781]; HUS1 (IntAct/BioGRID) [PMID 26186194, 28514442, 33961781]; INTS2 (IntAct/BioGRID) [PMID 26186194, 28514442, 33961781]; IPO11 (IntAct/BioGRID) [PMID 26186194, 28514442, 33961781]; IPO4 (BioGRID) [PMID 26186194, 33961781]; ITPK1 (IntAct/BioGRID) [PMID 26186194, 28514442, 33961781]; KNTC1 (IntAct/BioGRID) [PMID 26186194, 28514442, 33961781]; MDN1 (BioGRID) [PMID 26186194]; MLST8 (BioGRID) [PMID 33961781].
SCN2B interacts with MTOR (IntAct/BioGRID) [PMID 26186194, 28514442, 33961781]; NOP9 (BioGRID) [PMID 26186194]; NR2F2 (BioGRID) [PMID 26186194, 33961781]; NUP160 (BioGRID) [PMID 26186194]; OCRL (BioGRID) [PMID 26186194]; OPA1 (IntAct/BioGRID) [PMID 26186194, 28514442, 33961781]; ORC5 (IntAct/BioGRID) [PMID 26186194, 28514442, 33961781]; PDS5A (IntAct/BioGRID) [PMID 26186194, 28514442, 33961781]; PDS5B (IntAct/BioGRID) [PMID 26186194, 28514442, 33961781]; PLAA (BioGRID) [PMID 26186194, 33961781]; PRORP (BioGRID) [PMID 26186194]; PTPRD (IntAct/BioGRID) [PMID 26186194, 28514442, 33961781]; PTPRF (IntAct/BioGRID) [PMID 26186194, 28514442, 33961781]; RBFA (IntAct/BioGRID) [PMID 26186194, 28514442, 33961781]; RETREG3 (BioGRID) [PMID 26186194, 33961781]; RFT1 (BioGRID) [PMID 26186194]; RIF1 (IntAct/BioGRID) [PMID 28514442]; RNF213 (IntAct/BioGRID) [PMID 26186194, 28514442, 33961781]; RRP1 (IntAct/BioGRID) [PMID 26186194, 28514442, 33961781]; SAAL1 (BioGRID) [PMID 26186194, 33961781]; SCN1B (HPRD) [PMID 6319405]; SLC25A24 (BioGRID) [PMID 26186194]; SLC25A51 (IntAct/BioGRID) [PMID 26186194, 28514442, 33961781]; SLC39A11 (IntAct/BioGRID) [PMID 26186194, 28514442, 33961781]; TARBP1 (IntAct/BioGRID) [PMID 26186194, 28514442].
SCN2B interacts with TBCD (IntAct/BioGRID) [PMID 26186194, 28514442, 33961781]; THADA (IntAct/BioGRID) [PMID 26186194, 28514442, 33961781]; TNPO2 (IntAct/BioGRID) [PMID 26186194, 28514442, 33961781]; TNPO3 (IntAct/BioGRID) [PMID 26186194, 28514442, 33961781]; TSG101 (BioGRID) [PMID 33961781]; TTI1 (IntAct/BioGRID) [PMID 26186194, 28514442, 33961781]; TUBB3 (IntAct/BioGRID) [PMID 26186194, 28514442, 33961781]; TUBGCP3 (BioGRID) [PMID 26186194, 33961781]; UBE3C (IntAct/BioGRID) [PMID 26186194, 28514442, 33961781]; USO1 (IntAct/BioGRID) [PMID 26186194, 28514442, 33961781]; UTP20 (IntAct/BioGRID) [PMID 26186194, 28514442, 33961781]; VPS28 (IntAct/BioGRID) [PMID 26186194, 28514442, 33961781]; XPO4 (IntAct/BioGRID) [PMID 26186194, 28514442, 33961781]; XPO6 (IntAct/BioGRID) [PMID 26186194, 28514442, 33961781]; XPO7 (IntAct/BioGRID) [PMID 26186194, 28514442, 33961781]; ZW10 (BioGRID) [PMID 26186194].
SCN2B is in a complex with SCN2A (CORUM) [PMID 26894959].